Organism: Mus musculus
Source: miEAA, GO Annotations indirect mature

microRNAs (1):
mmu-miR-181b-1-3p

microRNA set: regulation of engulfment of apoptotic cell (GO:1901074)
